GOBP_CYTOSKELETON_ORGANIZATION
Homo sapiens, MSigDB 2026.2.Hs, GO biological process

cytoskeleton organization

Exact source: GO:0007010

Members (1490):
AAAS, ABI1, ABI2, ABI3, ABITRAM, ABL1, ABL2, ABLIM1, ABLIM2, ABLIM3, ABRA, ABRAXAS1, ABRAXAS2, ACAP1, ACAP2, ACAP3, ACTA1, ACTA2, ACTB, ACTBL2, ACTC1, ACTG1, ACTG2, ACTL10, ACTL6B,
ACTL7A, ACTL7B, ACTL8, ACTL9, ACTN1, ACTN2, ACTN3, ACTN4, ACTR10, ACTR2, ACTR3, ACTR3B, ACTR3C, ACTRT1, ACTRT2, ACTRT3, ADD1, ADD2, ADD3, ADPRHL1, ADRA2A, AFG2B, AGAP2, AGFG1, AGFG2,
AGRN, AIF1, AIF1L, AKAP13, AKAP9, ALDOA, ALKBH4, ALMS1, ALOX15, AMOT, AMOTL1, AMOTL2, ANG, ANK1, ANK2, ANK3, ANKFN1, ANKRD1, ANKRD53, ANLN, ANTXR1, ANXA1, AP1AR, APC, APC2,
APOA1, APOE, AQP1, AQP2, AQP5-AS1, ARAP1, ARAP2, ARAP3, ARF1, ARF6, ARFGEF1, ARFIP1, ARFIP2, ARHGAP10, ARHGAP12, ARHGAP17, ARHGAP18, ARHGAP25, ARHGAP26, ARHGAP28, ARHGAP35, ARHGAP36, ARHGAP4, ARHGAP40, ARHGAP44,
ARHGAP6, ARHGEF10, ARHGEF10L, ARHGEF11, ARHGEF12, ARHGEF15, ARHGEF16, ARHGEF17, ARHGEF18, ARHGEF19, ARHGEF2, ARHGEF26, ARHGEF5, ARHGEF7, ARL2, ARMC2, ARPC1A, ARPC1B, ARPC2, ARPC3, ARPC4, ARPC5, ARPC5L, ARPIN, ARRB1,
ASAP3, ASB2, ASPM, ATAT1, ATF2, ATF5, ATP2C1, ATP8A2, ATXN3, ATXN7, AUNIP, AURKA, AURKB, AURKC, AUTS2, AVIL, BAG4, BAIAP2, BAIAP2L1, BAIAP2L2, BBLN, BBOF1, BBS2, BBS4, BCAR1,
BCAS3, BCCIP, BCL2L10, BFSP1, BFSP2, BICD1, BICD2, BIN1, BIN3, BIRC5, BLOC1S2, BLOC1S6, BMERB1, BMP10, BORA, BRCA1, BRCA2, BRK1, BRSK1, BRSK2, BST1, BST2, C10orf90, C15orf62, C2CD3,
C9orf72, CALD1, CALML4, CALML5, CALML6, CAMSAP1, CAMSAP2, CAMSAP3, CAP1, CAP2, CAPG, CAPN10, CAPN2, CAPN3, CAPN6, CAPZA1, CAPZA2, CAPZA3, CAPZB, CARMIL1, CARMIL2, CARMIL3, CASQ1, CASQ2, CATIP,
CAV3, CCDC102B, CCDC120, CCDC13, CCDC146, CCDC15, CCDC170, CCDC187, CCDC39, CCDC40, CCDC57, CCDC6, CCDC61, CCDC63, CCDC66, CCDC68, CCDC69, CCDC78, CCDC8, CCDC88A, CCDC88B, CCDC88C, CCL11, CCL13, CCL2,
CCL21, CCL24, CCL26, CCL3, CCL7, CCN2, CCNB1, CCNF, CCNL1, CCNL2, CCP110, CCR7, CCSAP, CCSER2, CD2AP, CD47, CDC14A, CDC14B, CDC14C, CDC20B, CDC42, CDC42BPA, CDC42BPB, CDC42BPG, CDC42EP1,
CDC42EP2, CDC42EP3, CDC42EP4, CDC42EP5, CDCA8, CDH5, CDK1, CDK10, CDK11A, CDK11B, CDK2, CDK2AP2, CDK5, CDK5R1, CDK5R2, CDK5RAP2, CDKL5, CECR2, CELSR1, CENATAC, CENPA, CENPE, CENPH, CEP120, CEP126,
CEP131, CEP135, CEP152, CEP19, CEP192, CEP20, CEP250, CEP295, CEP295NL, CEP350, CEP43, CEP44, CEP57, CEP57L1, CEP63, CEP68, CEP70, CEP72, CEP76, CEP85, CEP97, CETN1, CETN2, CETN3, CFAP100,
CFAP157, CFAP20, CFAP206, CFAP43, CFAP44, CFAP46, CFAP47, CFAP58, CFAP65, CFAP69, CFAP73, CFAP74, CFAP91, CFAP97D1, CFL1, CFL2, CFLAR, CGN, CGNL1, CHD3, CHEK1, CHEK2, CHMP1A, CHMP1B, CHMP2A,
CHMP2B, CHMP3, CHMP4A, CHMP4B, CHMP4BP1, CHMP4C, CHMP5, CHMP6, CHMP7, CHORDC1, CHP1, CIB1, CIT, CKAP2, CKAP5, CLASP1, CLASP2, CLDN19, CLDN3, CLIC4, CLIP1, CLIP2, CLIP3, CLIP4, CLN3,
CLRN1, CLTA, CLTB, CLTC, CLXN, CNN1, CNN2, CNN3, CNP, CNTLN, CNTNAP1, CNTROB, COBL, CORO1A, CORO1B, CORO1C, CORO2A, CORO2B, CORO6, CORO7, COTL1, CPAP, CPLANE2, CRACD, CRIPT,
CRK, CROCC, CRYAB, CSAG1, CSF1R, CSF3, CSNK1A1, CSNK1D, CSPG5, CSRP1, CSRP2, CSRP3, CSTPP1, CTNNA2, CTNNB1, CTTN, CUL1, CUL3, CUL7, CUL9, CX3CL1, CXADR, CXCL1, CXCL12, CYFIP1,
CYFIP2, CYLC1, CYLC2, CYLD, CYRIA, CYRIB, CYTH2, DAAM1, DAAM2, DAG1, DAPK3, DAW1, DBN1, DBNL, DCAF13, DCLK2, DCTN1, DCTN2, DCTN6, DCX, DDB1, DES, DEUP1, DIAPH1, DIAPH2,
DIAPH3, DISC1, DIXDC1, DLC1, DLG1, DLGAP5, DMD, DMTN, DNAAF1, DNAAF10, DNAAF11, DNAAF19, DNAAF2, DNAAF3, DNAAF4, DNAAF5, DNAAF6, DNAAF8, DNAH1, DNAH12, DNAH17, DNAH2, DNAH3, DNAH5, DNAH7,
DNAH8, DNAI1, DNAI2, DNAI3, DNAI4, DNAJB13, DNAJB6, DNAL1, DNHD1, DNM2, DOCK2, DOCK7, DPYSL2, DPYSL3, DRC1, DRC11, DRC11L, DRC2, DRC4, DRC7, DRC9, DRG1, DSG3, DSP, DST,
DSTN, DTNBP1, DVL2, DVL3, DYNC1H1, DYNC1LI1, DYNC1LI2, DYNLT1, DYRK1A, DZIP1, E2F4, ECT2, EDN1, EEF1A1, EFCAB11, EFHC1, EFHD2, EFNA5, EHBP1, EHBP1L1, ELMO1, ELMO2, ELMO3, EML1, EML2,
EML3, EML4, EMP2, ENAH, ENKD1, EPB41, EPB41L1, EPB41L2, EPB41L3, EPB41L4B, EPB41L5, EPB42, EPHA1, EPHA3, EPPK1, EPS8, ERBIN, ERMN, ESAM, ESPL1, ESPN, ESPNL, EVL, EVPL, EVPLL,
EZR, F11R, F2RL1, FAM107A, FAM110A, FAM171A1, FARP1, FARP2, FBXL13, FBXW5, FCHSD1, FCHSD2, FER, FERMT2, FES, FGD1, FGD2, FGD3, FGD4, FGD5, FGD6, FGF10, FGF13, FGF7, FHDC1,
FHL3, FHOD1, FHOD3, FIGN, FIGNL1, FIGNL2, FKBP4, FLII, FLNA, FLNB, FLNC, FMN1, FMN2, FMNL1, FMNL2, FMNL3, FNBP1, FNBP1L, FOXJ1, FSCN1, FSCN2, FSCN3, FSD1, FSIP2, FTCD,
FZD10, GAN, GAPDH, GAS2, GAS2L1, GAS2L2, GAS2L3, GBA2, GCC2, GEN1, GFAP, GHRL, GHSR, GIPC1, GIT1, GJA1, GMFB, GMFG, GNAI1, GOLGA2, GPM6B, GPR35, GPR65, GPSM1, GPSM2,
GRB2, GRHL3, GSK3A, GSK3B, GSN, GTF2B, HAUS1, HAUS2, HAUS3, HAUS4, HAUS5, HAUS6, HAUS7, HAUS8, HAX1, HCK, HCLS1, HDAC3, HDAC6, HDGFL3, HEPACAM2, HIP1, HIP1R, HLA-DRB1, HMCN1,
HNRNPU, HOATZ, HOOK1, HOOK2, HOOK3, HRAS, HRG, HSP90B1, HSPA1A, HSPA1B, HTT, HYDIN, IFT54, IFT56, ILK, INA, INCENP, INF2, INO80, INPP5J, INPP5K, INPPL1, INSC, INSRR, INTS13,
IQCJ-SCHIP1, IQGAP1, IQGAP2, IQGAP3, ITGB1, ITGB1BP1, ITGB1BP2, ITGB3, ITGB5, JAK2, JHY, JMY, KANK1, KANK2, KANK3, KANK4, KANSL1, KANSL3, KASH5, KAT2A, KAT2B, KAT5, KATNA1, KATNAL1, KATNAL2,
KATNB1, KATNBL1, KCNC3, KCTD13, KHDC3L, KIAA0753, KIAA1614, KIF11, KIF15, KIF18A, KIF18B, KIF19, KIF20A, KIF21A, KIF23, KIF24, KIF25, KIF2A, KIF2B, KIF2C, KIF3A, KIF3B, KIF4A, KIF4B, KIFBP,
KIFC1, KISS1, KIT, KIZ, KLHL1, KLHL17, KLHL20, KLHL24, KLHL41, KNSTRN, KPNB1, KPTN, KRT1, KRT10, KRT12, KRT13, KRT14, KRT15, KRT16, KRT17, KRT18, KRT19, KRT2, KRT20, KRT23,
KRT24, KRT25, KRT26, KRT27, KRT28, KRT3, KRT31, KRT32, KRT33A, KRT33B, KRT34, KRT35, KRT36, KRT37, KRT38, KRT39, KRT4, KRT40, KRT5, KRT6A, KRT6B, KRT6C, KRT7, KRT71, KRT72,
KRT73, KRT74, KRT75, KRT76, KRT77, KRT78, KRT79, KRT8, KRT80, KRT81, KRT82, KRT83, KRT84, KRT85, KRT86, KRT9, LATS1, LCP1, LDB3, LIMA1, LIMCH1, LIMD2, LIMK1, LIMK2, LIMS1,
LIX1, LIX1L, LLGL1, LLGL2, LMNA, LMNB1, LMNB2, LMOD1, LMOD2, LMOD3, LORICRIN, LPAR1, LRCH3, LRGUK, LRP1, LRRC23, LRRC49, LSM14A, LUZP1, LZTS2, MACF1, MAD2L2, MAGEL2, MAP10, MAP1A,
MAP1B, MAP1S, MAP2, MAP4, MAP6, MAP6D1, MAP7, MAP7D1, MAP7D2, MAP7D3, MAP9, MAPK1, MAPK15, MAPK3, MAPKAP1, MAPRE1, MAPRE2, MAPRE3, MAPT, MARCKS, MARCKSL1, MARK1, MARK2, MARK3, MARK4,
MAST1, MAST2, MAST3, MAST4, MCIDAS, MDK, MECP2, MEIG1, MICAL1, MICAL2, MICAL3, MICALL1, MICALL2, MID1, MID1IP1, MINK1, MIR1-1, MIR138-1, MIR143, MIR145, MIR149, MIR20A, MIR21, MIR214, MIR335,
MISP, MKLN1, MLST8, MNMIP1, MNS1, MOS, MRAS, MRTFA, MSN, MSRB1, MSRB2, MTCL1, MTM1, MTOR, MTPN, MTSS1, MYADM, MYBPC1, MYBPC2, MYBPC3, MYBPH, MYH10, MYH11, MYH14, MYH3,
MYH6, MYH9, MYL2, MYL9, MYLK3, MYO15A, MYO18A, MYO19, MYO1A, MYO1B, MYO1C, MYO1D, MYO1E, MYO1F, MYO1G, MYO1H, MYO3A, MYO3B, MYO5A, MYO5B, MYO5C, MYO6, MYO7A, MYO7B, MYOC,
MYOM1, MYOM2, MYOM3, MYOZ1, MYOZ2, MYOZ3, MYPN, MZT1, MZT2A, MZT2B, NAA20, NAA25, NAA80, NAT10, NAT9, NAV1, NAV3, NCK1, NCK2, NCKAP1, NCKAP1L, NCKAP5, NCKAP5L, NCKIPSD, NCOR1,
NDC80, NDE1, NDEL1, NEB, NEBL, NEDD1, NEDD9, NEFH, NEFL, NEFM, NEK2, NEK6, NEK7, NES, NEURL2, NEXN, NF1, NF2, NGEF, NIN, NINL, NLGN1, NLRP2, NLRP5, NLRP7,
NME7, NOS1AP, NPHP1, NPHP4, NPHS2, NPM1, NRAP, NRP1, NSFL1C, NTMT1, NUAK2, NUDC, NUF2, NUMA1, NUP62, NUSAP1, OAZ3, OBSCN, OBSL1, OCLN, ODAD1, ODAD2, ODAD3, ODAD4, ODAM,
ODF2, OOEP, OPHN1, OR2A4, P2RX7, PACSIN1, PACSIN2, PACSIN3, PADI6, PAFAH1B1, PAK1, PAK2, PAK3, PAK4, PAK5, PAK6, PALLD, PARD3, PARD3B, PARD6A, PARD6B, PARD6G, PARP3, PARVA, PARVB,
PARVG, PAWR, PCLAF, PCLO, PCM1, PCNT, PDCD6IP, PDCL3, PDE4DIP, PDGFA, PDGFRA, PDGFRB, PDLIM1, PDLIM2, PDLIM3, PDLIM4, PDLIM5, PDLIM7, PDPK1, PDXP, PEAK3, PEX14, PFDN2, PFN1, PFN2,
PFN3, PGM5, PHACTR1, PHACTR2, PHACTR3, PHACTR4, PHLDB2, PHPT1, PIBF1, PICK1, PIERCE1, PIERCE2, PIK3CA, PIK3R1, PIP5K1A, PIP5K1C, PKD2, PKHD1, PKP1, PKP2, PKP3, PLA2G1B, PLD2, PLEC, PLEK,
PLEK2, PLEKHG2, PLEKHH2, PLK1, PLK2, PLK3, PLK4, PLK5, PLS1, PLS3, PLXNA3, PLXNB1, POC1B, POC5, POF1B, POTEE, POTEF, POTEI, POTEJ, POTEKP, PPFIA1, PPFIBP1, PPL, PPM1E, PPM1F,
PPP1R12A, PPP1R35, PPP1R9A, PPP1R9B, PPP2CA, PPP2CB, PPP2R1A, PPP2R1B, PPP2R3C, PRC1, PREX1, PRICKLE1, PRICKLE4, PRKAA1, PRKAA2, PRKACA, PRKCD, PRKCE, PRKCI, PRKD1, PRKN, PROX1, PRPH, PRR5, PRUNE1,
PSRC1, PTEN, PTGER4, PTK2, PTK2B, PTK7, PTPA, PTPN1, PXN, PYCARD, RAB11A, RAB13, RAB40B, RAB6C, RAC1, RAC2, RAC3, RACGAP1, RAE1, RALA, RAN, RANBP10, RANBP9, RANGRF, RAP1GDS1,
RAP2A, RAPGEF3, RASA1, RBM14, RBX1, RCC1, RDX, RFLNA, RFLNB, RGCC, RGS14, RGS4, RHOA, RHOB, RHOBTB1, RHOBTB2, RHOC, RHOD, RHOF, RHOG, RHOH, RHOJ, RHOQ, RHOU, RHOV,
RHPN1, RHPN2, RHPN2P1, RICTOR, RIPOR2, RMDN1, RND1, RND2, RND3, RNF19A, RNF4, RNH1, ROCK1, ROCK2, RP1, RP1L1, RPS3, RSPH1, RSPH4A, RSPH6A, RSPH9, RTKN, RTTN, RUFY3, S100A10,
S100A8, S100A9, S1PR1, S1PR2, SAC3D1, SACK1H, SAMD14, SAPCD2, SASS6, SAXO6, SBDS, SCIN, SDC4, SDCBP, SDCCAG8, SEMA5A, SEMA6A, SENP6, SEPTIN12, SEPTIN2, SEPTIN3, SEPTIN6, SEPTIN7, SEPTIN9, SERPINF2,
SETD2, SETD3, SFRP1, SGO1, SH3BGRL3, SH3BP1, SH3BP4, SH3D19, SH3GL2, SH3KBP1, SH3PXD2B, SHANK1, SHANK3, SHROOM1, SHROOM2, SHROOM3, SHROOM4, SHTN1, SIGLEC15, SIK3, SIPA1, SIPA1L1, SIPA1L3, SIRT1, SIX4,
SKA1, SKA2, SKA3, SKP1, SLAIN1, SLAIN2, SLC16A1, SLC4A2, SLC9A1, SLIT2, SLK, SMAD3, SMAD4, SMC1A, SMC3, SMIM22, SMTN, SMTNL1, SMTNL2, SNCA, SNUPN, SNX9, SOD1, SON, SORBS1,
SORBS2, SORBS3, SPACA9, SPAG1, SPAG16, SPAG17, SPAG5, SPAST, SPATA4, SPATA7, SPC25, SPDL1, SPECC1, SPECC1L, SPEF1, SPEF2, SPICE1, SPIRE1, SPIRE2, SPTA1, SPTAN1, SPTB, SPTBN1, SPTBN2, SPTBN4,
SPTBN5, SRC, SRCIN1, SRF, SRGAP2, SRGAP2C, SSH1, SSH2, SSH3, SSNA1, SSX2IP, STAG1, STAG2, STARD13, STARD8, STARD9, STAU2, STIL, STK36, STMN1, STMN2, STMN3, STMN4, STMND1, STRIP1,
STRIP2, SUN1, SUN2, SVIL, SWAP70, SYDE1, SYNE3, SYNM, SYNPO, SYNPO2, SYNPO2L, TAC1, TACC1, TACC2, TACC3, TACR1, TACSTD2, TAGLN2, TAGLN3, TAOK1, TAOK2, TBC1D21, TBCB, TBCC, TBCD,
TBCE, TBCEL, TBCK, TCAP, TCHH, TEDC1, TEDC2, TENM1, TESK1, TESK2, TGFB2, TGFB3, TGFBR1, THSD7A, THSD7B, THY1, TJP1, TLE6, TLN1, TLN2, TMEFF2, TMEM67, TMOD1, TMOD2, TMOD3,
TMOD4, TMSB10, TMSB15A, TMSB15B, TMSB15C, TMSB4X, TMSB4Y, TNFAIP1, TNIK, TNKS, TNNT1, TNNT2, TNNT3, TNXB, TOGARAM1, TOGARAM2, TOR1A, TPGS1, TPGS2, TPM1, TPM2, TPM3, TPM4, TPPP, TPPP2,
TPPP3, TPR, TPX2, TRDN, TRIM27, TRIM36, TRIM37, TRIM46, TRIM54, TRIOBP, TRIP10, TRPM2, TRPV3, TRPV4, TSC1, TTBK2, TTC12, TTC17, TTK, TTL, TTLL1, TTLL11, TTLL13, TTLL2, TTLL3,
TTLL4, TTLL5, TTLL6, TTLL7, TTLL8, TTLL9, TTN, TUBA1A, TUBA1B, TUBA1C, TUBA3C, TUBA3D, TUBA3E, TUBA4A, TUBA4B, TUBA8, TUBAL3, TUBB, TUBB1, TUBB2A, TUBB2B, TUBB3, TUBB4A, TUBB4B, TUBB6,
TUBB8, TUBB8B, TUBD1, TUBE1, TUBG1, TUBG2, TUBGCP2, TUBGCP3, TUBGCP4, TUBGCP5, TUBGCP6, TWF1, TWF2, TXNDC9, TYROBP, UBXN2B, UGT8, UHRF1, ULK4, USH1C, USP33, UVRAG, UXT, VASP, VCP,
VIL1, VILL, VIM, VPS4A, VPS4B, WAS, WASF1, WASF2, WASF3, WASH3P, WASH6P, WASHC1, WASHC2A, WASHC2C, WASHC3, WASHC4, WASHC5, WASL, WDPCP, WDR1, WDR62, WDR73, WDR90, WHAMM, WIPF1,
WIPF3, WNT4, WRAP73, XIRP1, XIRP2, XRCC2, XRCC3, YEATS4, ZBED3, ZMYND10, ZMYND12, ZNF207, ZPR1, ZW10, ZYX
